Phenotype: parthenogenesis
Species: Mus musculus
Database: Mouse Genome Informatics, Mammalian Phenotype annotations of single-gene genotypes
Description: development of an egg into a diploid embryo without being fertilized
Identifier: MP:0009443
Synonyms: parthenogenetic embryo; unigenesis
Parent terms: is a abnormal female meiosis

Genes whose perturbation gives this phenotype (3):
- Tent5b (terminal nucleotidyltransferase 5B): Tent5b<em3Adki>/Tent5b<+> PMID:38909026
- Fbxo43 (F-box protein 43): Fbxo43<tm1.2Kald>/Fbxo43<tm1.2Kald> PMID:28723571
- Mos (Mos proto-oncogene, serine/threonine kinase): Mos<tm1Gvw>/Mos<tm1Gvw> PMID:8692939
